Organism: Homo sapiens
Source: ChEA3 tissue library, fibroblast
Content: genes co-expressed with the factor in samples of this tissue

Co-expressed genes (300):
MED13, TAOK1, AFF4, RALGAPB, LNPEP, PEAK1, ARFGEF2, MYCBP2, BRAF, ATP11B, GSK3B, NF1, RAPH1, BLTP1, ARHGAP21, WDFY3, ZC3H11A, GOLGB1, UTRN, HIVEP2, ASH1L, PCNX1, TRIP12, DST, BIRC6,
SYNE1, SETX, RNF169, HIPK3, AKAP11, MED13L, SMG1, RLIM, ZDBF2, SPIRE1, ARHGAP5, KMT2C, RANBP2, HIPK1, APC, UBR3, MPDZ, TEAD1, CEP350, SBF2, NFAT5, DYRK1A, PDE4DIP, AHR, HELZ,
HIF1A, CLASP1, DDX6, ANKRD17, TLK2, MYO1B, HECTD1, DDR2, SECISBP2L, HERC1, CHD6, SMG1P1, SPTBN1, TNKS, BMPR2, MAML2, BACH1, DNAJC13, SMG1P3, RNF213, TRAPPC10, HIVEP1, ARHGEF12, MIA3, VPS13C,
MACF1, DOCK7, DICER1, AP000769.1, KMT2A, CDC42BPA, ERCC6, CAMSAP2, FBXW11, VGLL3, ZFYVE9, MON2, RASSF8, RALGAPA1, FAT4, SMCR8, DMXL1, TRIO, ZBTB38, VPS13D, SMCHD1, CPLANE1, XRN1, MBNL1, CH17-472G23.4,
NR2C2, CEP192, AKT3, PURB, NUFIP2, WNK1, ARHGAP35, SMARCA2, NCKAP1, LMBRD2, NRIP1, ANO6, FAM13B, ATRN, RORA, FNDC3B, CEP170, PJA2, TASOR2, PSD3, SPG11, ZZEF1, CDR1, EIF4G3, ALS2,
USP32, NAV1, PRDM2, BMP2K, ACAP2, PCM1, RIMOC1, RC3H2, ANKIB1, RLF, SCN8A, SLFN5, SLC9A7, FAT1, EEIG2, GLS, MGA, UBR4, PHF3, CDK12, FRS2, FEM1B, LATS1, HECTD4, ESYT2,
AFF1, ATM, VCPIP1, REV3L, PIK3C2A, ATG2B, APBB2, PPFIBP1, HUWE1, TRPS1, MAP3K2, SPOCK1, HAPSTR1, STAG1, TCF20, ZNF460, NBAS, RGPD8, AP1G1, CLTC, ZNF609, PIK3R1, MKLN1, UBR1, RABGAP1,
STRN, NBR1, BLTP3B, DYNC1H1, NOTCH2, CHD2, LPGAT1, LPIN2, VPS13B, SH3D19, NSD3, RAB3GAP1, ZNFX1, PDS5A, MYO5A, ATP9A, PTPRM, RASAL2, USP24, DOCK1, PANK3, SEC24A, SEL1L, CEP120, DDX17,
MTRNR2L10, SCRN1, ZBED6, NAV3, ZFP91, RIC1, TET2, SLC8A1, EFR3A, ASXL2, UBR5, SLMAP, ITCH, TRPM7, SCAF8, CNST, LYST, PAPPA, SLC5A3, KIDINS220, ERBIN, LAMA4, SIK3, WAC, ARHGEF11,
ZHX3, GFPT1, GNE, GUCY1A2, EGLN1, HEATR5B, TPR, NBEAL1, NR3C1, EPC2, CCDC93, ZNF841, HDLBP, GLIS3, SETD7, RNMT, SFT2D2, PRKAA1, BOD1L1, KIF13A, ANKRD50, DSE, ROCK2, ICE1, TLR4,
AGFG1, BLOC1S6, SPTAN1, DOCK10, DOCK9, IQGAP1, SASH1, TNKS2, ITGAV, RELCH, DYRK2, CPEB4, SPAG9, ELK4, SNX25, EXOC4, BTAF1, MARF1, CPD, CLIP1, COL5A2, CLASP2, TJP1, TMEM131, RGPD6,
TMOD2, ATP10D, AP4E1, GOLGA3, BRWD1, NCOA1, GIGYF2, PCGF5, USP25, PRKCE, KLHL11, RAB23, DIDO1, JMY, RB1CC1, PTPN14, EP300, LAMC1, GOLGA4, MTX3, EPB41L3, ARHGAP12, CERS6, EXOC6B, ZBTB37

Transcription factor: NCOA3 (nuclear receptor coactivator 3)
